GO term: NFAT protein binding
Species: Bos taurus
Database: Gene Ontology annotations
Description: Binding to NFAT (nuclear factor of activated T cells) proteins, a family of transcription factors. NFAT proteins have crucial roles in the development and function of the immune system.
Identifier: GO:0051525
Synonyms: NFAT binding; nuclear factor of activated T cell protein binding
Parent terms: is a RNA polymerase II-specific DNA-binding transcription factor binding
Aspect: molecular function
Evidence codes: IEA electronic annotation

Genes annotated directly (2):
- FOXP3 (forkhead box P3): enables, IEA
- GATA6 (GATA binding protein 6): enables, IEA
